Organism: Caenorhabditis elegans
Source: Alliance of Genome Resources curated wild-type expression

Genes expressed here (3):
- egl-18 (Putative transcription factor egl-18): (Nematoda Life Stage, in situ reporter) PMID:11532911
- elt-6 (Transcription factor elt-6): (Nematoda Life Stage, in situ reporter) PMID:11532911
- unc-3 (Transcription factor unc-3): (gastrulating embryo Ce, in situ reporter) PMID:25790851

Structure: ABalappaap
embryonic cell
Identifier: WBbt:0006727
Parent terms: is a embryonic cell
